Organism: Homo sapiens
Source: Enrichr library DepMap CRISPR GeneDependency CellLines 2023
Set type: genes whose CRISPR knockout reduces the fitness of a cancer cell line
Resource: https://depmap.org/

Genes (405):
ATXN10 TUFM NDUFA2 DOLK NDUFA13 GOLGA6D RAD50 KLF5 COQ2 MYBL2 MRPL18 ARID4B RAB7A ZNHIT1 EFR3A MRPL15 KCTD10 SMARCA4 CXXC1 LCE1B VPS16 C18ORF21 HUS1 DRAP1 MRPS31
MRPL22 BRCA2 STN1 ERBB3 MIPEP METTL15 COG5 CD2BP2 EIPR1 CNOT9 TRMT61A MED23 STX4 GLRX5 ADRM1 ICE2 VPS4B AURKAIP1 CKAP2L DCP2 VMA21 NDUFA8 MED7 ALG10B TXNRD1
ADAT2 BRAP TGIF1 PARS2 TIMM8A SPTSSA AIFM1 TOR2A NAMPT MRPS28 IDH3A MTIF2 PDS5A PDCD5 SNRPA BRAT1 HSPA14 INTS14 DNLZ C1D C11orf68 GPAT2 TEFM VTI1B ZC3H13
ORC3 ZNF236 UBE2V1 VPS53 RTRAF RANBP1 NDUFB8 H2BC3 SLC2A1 ATP6V0E1 UVRAG KIF14 INTS13 PRKRIP1 UNC50 XRCC1 LEMD2 CEP85 TRIP13 ATP5MG TOX4 MRPL50 MRPL58 LSM14A DICER1
RNASEH2C PMM2 RAB6A PNISR SETDB1 CHTF18 PDCL3 SNRNP48 PRORP MPRIP GRSF1 OST4 GPI MRPL20 UGP2 CMIP FGF19 DNAJC2 BCAR1 GGNBP2 BTAF1 RNH1 TIGD3 RMI2 SAP130
MYO1H ITGB1 CNN2 UBE2H KRTAP5-3 MRPS17 CTTN PRPF39 NFU1 H2AC7 TP63 EIF5AL1 PALB2 CCDC93 WDR73 WAC DNAJB6 ABRAXAS1 ANKRD49 SEPSECS ZFC3H1 COX6B1 GNB1 SCYL1 MED25
GOLGA6B MRM3 MRE11 DMRTB1 LCMT1 PNKP MRM2 MED24 FARS2 FADD PPME1 SCNM1 SFTA2 H3C11 NDUFB4 RAD51B AMBRA1 MRPS6 MCPH1 PCNX3 CFDP1 RTTN CDC42SE1 FIS1 SPTLC2
DDX28 CDK6 ARMC5 WDR26 MRPL48 C2CD4D G6PD C9orf78 NDE1 KDM8 SOS1 HAPLN2 SCAF4 ZFP36L2 FOSL1 ZNF217 LST1 VPS52 GTPBP8 SHE TIPARP COASY MPIG6B PAK2 MRPS35
RASA4 TRIM43 UQCRB CNOT11 TRUB2 SPAG5 SNAI2 STXBP3 MRPL14 POM121 TLN1 DPY30 MRPL28 PTCD1 EXOC2 GOLGA8R HNRNPA1L2 QRSL1 ARHGEF7 MRPL16 PPP6R3 NGRN EHMT2 COX10 DCPS
PQBP1 TKT LGALS9B NDUFAF3 GCN1 NDUFS2 PGM3 C1QBP WAPL RHNO1 GET4 POLR1G CDK13 MICB RGP1 ZW10 TIPRL VPS45 MRPL24 IMMT ZNF143 CEPT1 RASGRP2 RCC1L MAEA
GFM1 HEXIM1 NDUFA1 CIP2A SKIC2 TMX2 RMND1 CTAGE9 CWC25 ESCO2 BET1 PPP6C ZNF468 LRRC37A3 USE1 MRPL19 RELA PRCC ELOF1 ZNRD2 PMVK PITRM1 CHTF8 EIF3L SRRM2
CTC1 EDC4 NADSYN1 COA5 GTF3C6 NDUFAF7 MRPL3 GUCA2A TROAP ARID1A BOD1L1 HSP90AA1 TSEN34 KEAP1 GAB1 POLQ CTDNEP1 EEFSEC CRIPT PGLS EIF3K RIF1 MRPS25 SEPHS2 DNAJC13
TBL1XR1 HLA-A CEP55 PPP2R2A HSPA13 CDC42EP2 SSBP1 TPRKB ILK PPIH NDUFS1 NDUFA6 TSC2 WWTR1 HSD17B10 COG4 WASL SHLD2 MRPL44 MED16 ERBB2 CAND1 PRDM10 HNRNPA1 GON4L
BARD1 NSUN4 UAP1 FAM50A INTS10 DTX2 ISCA1 COX5B UBIAD1 TRAPPC2L CASC3 UTP14A CSH2 ANAPC13 TAFAZZIN ZNF674 BAG6 ADAT3 BCS1L TIMM17A TRAF2 GTPBP10 ABHD17A INTS15 C19orf25
TNPO1 GOLT1B MCMBP DOLPP1 SETD2 COG7 HEMK2 MED19 CHD8 VEZT DDA1 TRMT10C HLA-C MRPL17 ENO1 LRRC37B BRCA1 GET1 TEN1 COX6C MRPL11 MSL1 APEX2 CSDE1 RPUSD4
XRCC2 TAF1D POLR3D PSTK EGFR NACA2 UBE2S MRPL51 PTAR1 TRMT6 PSMG1 FAM185A MRPL23 ATP6V1G2 JUNB LGALS9 TDP2 PFDN4 VPS54 PKN2 TRAPPC13 ASH2L MCCD1 GLMN GADD45GIP1
PTBP1 NSMCE2 NDUFV1 TAPT1 SLC30A9

Gene list: UPCI-SCC-074
